# hereditary spastic paraplegia 39

Organism: Homo sapiens
Source: Rat Genome Database disease ontology annotations
Evidence codes: EXP inferred from experiment; IAGP association of genotype and phenotype

A hereditary spastic paraplegia that has material basis in mutation in the PNPLA6 gene on chromosome 19p13.

Genes annotated directly (1):
- PNPLA6 (patatin like domain 6, lysophospholipase): EXP from CTD; IAGP from ClinVar; IAGP from OMIM; 12 more

Identifier: DOID:0110790
Synonyms: autosomal recessive spastic paraplegia 39; autosomal recessive spastic paraplegia type 39; NTEMND; NTE-related motor neuron disorder; spastic paraplegia 39; spastic paraplegia due to neuropathy target esterase mutation
Parent terms: is a autosomal recessive disease; is a hereditary spastic paraplegia
